mcph1
Homo sapiens, Harmonizome dataset GeneRIF Biological Term Annotations

microcephalin 1. This gene encodes a DNA damage response protein. The encoded protein may play a role in G2/M checkpoint arrest via maintenance of inhibitory phosphorylation of cyclin-dependent kinase 1. Mutations in this gene have been associated with primary autosomal recessive microcephaly 1 and premature chromosome condensation syndrome. Alternatively spliced transcript variants have been described. [provided by RefSeq, Feb 2010] (NCBI Entrez Gene Database, 79648)

Set type: biological term
Association: gene-biological term associations from literature-supported statements describing functions of genes
Measurement: association by literature curation

Genes (14):
- ASPM (assembly factor for spindle microtubules)
- BRCA1 (BRCA1 DNA repair associated)
- BRCA2 (BRCA2 DNA repair associated)
- CDC27 (cell division cycle 27)
- CDK5RAP2 (CDK5 regulatory subunit associated protein 2)
- CHEK1 (checkpoint kinase 1)
- CPAP (centrosome assembly and centriole elongation protein)
- E2F1 (E2F transcription factor 1)
- H2AX (H2A.X variant histone)
- MCPH1 (microcephalin 1)
- MDC1 (mediator of DNA damage checkpoint 1)
- MIR27A (microRNA 27a)
- SNTB1 (syntrophin beta 1)
- TERT (telomerase reverse transcriptase)
